Organism: Gallus gallus
Source: Gene Ontology annotations
Aspect: biological process
Evidence codes: IEA electronic annotation

Genes annotated directly (2):
- NPR2 (natriuretic peptide receptor 2): involved in, IEA
- PLCB1 (phospholipase C beta 1): involved in, IEA

GO term: activation of meiosis involved in egg activation
Any process that starts the inactive process of meiosis in an egg after the egg has been fertilized or physiologically activated. Eggs generally arrest in meiosis and complete the process after activation.
Identifier: GO:0060466
Synonyms: resumption of meiosis involved in egg activation
Parent terms: is a activation of meiosis; part of egg activation
